Organism: Schizosaccharomyces pombe
Source: PomBase single-locus phenotype annotations

Genes whose perturbation gives this phenotype (1):
- cdc18 (MCM loader): cdc18+ (wild_type, Overexpression, microscopy) PMID:10747035

Phenotype: increased protein localization to chromatin during mitotic S phase
A cell phenotype observed in the vegetative growth phase of the life cycle in which the localization of a protein to chromatin is increased during S phase of the mitotic cell cycle.
Identifier: FYPO:0002994
Synonyms: increased protein localisation to chromatin during mitotic S phase; increased protein localization to chromatin during mitotic S phase during vegetative growth
Parent terms: is a increased protein localization to chromatin during vegetative growth
